Organism: Homo sapiens
Source: GenCC gene-disease validity submissions

Genes (1):
- PCNA (proliferating cell nuclear antigen): limited (autosomal recessive, Ambry Genetics); limited (autosomal recessive, Labcorp Genetics (formerly Invitae)) PMID:251410 PMID:17664295; supportive (autosomal recessive, Orphanet) PMID:24911150

Disease: ataxia-telangiectasia-like disorder 2
Identifier: MONDO:0014399
